Organism: Gallus gallus
Source: miRDB v6.0
Method: targets predicted by MirTarget, scored from 50 to 100; a score above 80 is most likely real

Predicted targets, score 80 to 90 (56):
FAM46C, RD3, AFF3, ANAPC10, HOXB2, FBXW5, TMEM178B, PANK3, WDR70, CBP6O1A, THEMIS, METTL22, PLOD1, CADPS, KRT5, ADAM10, STIM2, MCF2, INSIG1, CD109, SPOCK3, WDR26, ABCC9, LEMD2, KRT222,
KLF11, ZFR2, CHAF1B, SPECC1, AP1M1, HGF, DENND3, XPR1, NABP1, SAXO2, NXPE3, NRXN1, ACTA2, TRPM5, MAOA, TAFA5, HID1, MARCHF4, NEXN, GSL, CAB39, TTC9, IDH3A, GPD2, CBP6N1A,
SUPT3H, FAM120C, KPNA4, RSPO4, HERPUD2, INTU

Predicted targets, score 90 to 100 (25):
- ADAM22 (ADAM metallopeptidase domain 22)
- AGPAT3 (1-acylglycerol-3-phosphate O-acyltransferase 3)
- ANTXR2 (ANTXR cell adhesion molecule 2)
- AREG (amphiregulin)
- BCAT1 (branched chain amino acid transaminase 1)
- C6orf120 (C6orf120 homolog)
- CCDC53 (coiled-coil domain containing 53)
- CPEB1 (cytoplasmic polyadenylation element binding protein 1)
- EPHA5 (EPH receptor A5)
- EPHX1L (epoxide hydrolase 1 like)
- FGF13 (fibroblast growth factor 13)
- JMY (junction mediating and regulatory protein, p53 cofactor)
- MAN1A2 (mannosidase alpha class 1A member 2)
- MANEAL (mannosidase endo-alpha like)
- MPZL2 (myelin protein zero like 2)
- MTOR (mechanistic target of rapamycin)
- MTPAP (mitochondrial poly(A) polymerase)
- NFATC1 (nuclear factor of activated T-cells 1)
- RPAP1 (RNA polymerase II associated protein 1)
- SETBP1 (SET binding protein 1)
- SLC25A17 (solute carrier family 25 member 17)
- SORD (sorbitol dehydrogenase)
- TMEM184C (transmembrane protein 184C)
- XKR6 (XK related 6)
- ZDHHC2 (zinc finger DHHC-type containing 2)

Transcript models since retired from RefSeq, score 80 or more (48):
XM_015286651 XM_015285140 XM_015299470 XM_015286649 XM_015278020 XM_425857 XM_015285139 XM_015286681 XM_015291564 XM_015280086 XM_015275322 XM_015287398 XM_004935336 XM_015286433 XM_015300467 XM_015278017 XM_015283234 XM_015280708 XM_015285137 XM_015289410 XM_015275814 XM_003643687 XM_015285138 XM_004943633 XM_015275811
XM_015291572 XM_003642768 XM_015286645 XM_015296458 XM_015291593 XM_015291577 XM_015283865 XM_015286644 XM_416756 XM_015275812 XM_015286646 XM_015275130 XM_015291583 XM_015291576 XM_004949600 XM_015299233 XM_015286650 XM_015289967 XM_015286647 XM_015297239 XM_015296848 XM_015281308 XM_015277237

microRNA: gga-miR-12214-5p
